Organism: Homo sapiens
Source: Gene Ontology annotations
Aspect: cellular component
Evidence codes: IEA electronic annotation; NAS non-traceable author statement; TAS traceable author statement

Genes annotated directly (1):
- COL28A1: part of, TAS PMID:21421911; NAS PMID:29853175; IEA

GO term: collagen type XXVIII trimer
A collagen homotrimer of alpha1(XXVIII) chains.
Identifier: GO:1990326
Parent terms: is a von-Willerbrand-factor-A-domain-rich collagen trimer; is a extracellular protein-containing complex; part of collagenous component of basement membrane
